Organism: Dictyostelium discoideum
Source: Gene Ontology annotations
Aspect: biological process
Evidence codes: IEA electronic annotation; ISS sequence or structural similarity

Genes annotated directly (3):
- DDB_G0283121 (methenyl tetrahydrofolate cyclohydrolase / NADP-dependent methylene H4F dehydrogenase): acts upstream of or within, ISS
- fol1 (dihydro-6-hydroxymethylpterin pyrophosphokinase): involved in, IEA
- folC (folylpolyglutamate synthase): involved in, IEA

Further genes annotated to more specific terms (9):
- fthS (formate-dihydrofolate ligase)
- DDB_G0279137 (methylenetetrahydrofolate reductase)
- ptsA (6-pyruvoyltetrahydropterin synthase)
- DDB_G0286755 (dihydrofolate reductase)
- shmt1 (serine hydroxymethyltransferase)
- shmt2 (serine hydroxymethyltransferase)
- thfA (methylenetetrahydrofolate dehydrogenase (NAD+))
- gchA (GTP cyclohydrolase I)
- DDB_G0280291 (methenyl tetrahydrofolate cyclohydrolase / NADP-dependent methylene H4F dehydrogenase)

GO term: folic acid-containing compound biosynthetic process
The chemical reactions and pathways resulting in the formation of folic acid and its derivatives.
Identifier: GO:0009396
Synonyms: folate and derivative biosynthesis; folate and derivative biosynthetic process; folate-containing compound biosynthesis; folate-containing compound biosynthetic process; folic acid and derivative biosynthesis; folic acid and derivative biosynthetic process
Parent terms: is a folic acid-containing compound metabolic process; is a modified amino acid biosynthetic process; is a pteridine-containing compound biosynthetic process
Child terms with annotated genes: tetrahydrofolate biosynthetic process (10); folic acid biosynthetic process (2); tetrahydrofolylpolyglutamate biosynthetic process (1)
